Organism: Homo sapiens
Source: SynGO

Annotated genes (3):
- RAPSN (receptor associated protein of the synapse): PMID 27839998 (intacttissue, nonneuron, confocal, ip, knockout, overexpression, antibody)
- MAGI2 (membrane associated guanylate kinase, WW and PDZ domain containing 2): PMID 23751499 (cultneuron, confocal, rnai, antibody)
- GIT1 (GIT ArfGAP 1): PMID 25284783 (cultneuron, confocal, patchclamp, rnai)

Synaptic term: structural constituent of postsynaptic specialization
GO term: GO:0098879
